# cAMP metabolic process (GO:0046058)

Organism: Homo sapiens
Source: miEAA, GO Annotations indirect mature

microRNAs (58):
hsa-miR-1286, hsa-miR-8063, hsa-miR-6754-5p, hsa-miR-34a-5p, hsa-miR-548s, hsa-miR-200a-3p, hsa-miR-3133, hsa-miR-141-3p, hsa-miR-1185-5p, hsa-miR-588, hsa-miR-33a-5p, hsa-miR-6757-5p, hsa-miR-3675-5p, hsa-miR-1255b-5p, hsa-miR-186-5p, hsa-miR-302b-5p, hsa-miR-3679-5p, hsa-miR-6862-5p, hsa-miR-5187-5p, hsa-miR-5000-3p, hsa-miR-6762-5p, hsa-miR-520d-3p, hsa-miR-128-1-5p, hsa-miR-1255a, hsa-miR-26b-5p,
hsa-miR-4712-3p, hsa-miR-3660, hsa-miR-124-3p, hsa-miR-2392, hsa-miR-6877-5p, hsa-miR-4744, hsa-miR-3187-3p, hsa-miR-4701-5p, hsa-miR-193b-3p, hsa-miR-940, hsa-miR-4441, hsa-miR-3622b-5p, hsa-miR-1197, hsa-miR-335-5p, hsa-miR-1182, hsa-miR-4509, hsa-miR-302d-5p, hsa-miR-4270, hsa-miR-6721-5p, hsa-miR-302c-5p, hsa-miR-4435, hsa-miR-4253, hsa-miR-4436a, hsa-miR-486-3p, hsa-miR-3605-5p,
hsa-miR-211-3p, hsa-miR-605-3p, hsa-miR-1227-5p, hsa-miR-6845-5p, hsa-miR-4526, hsa-miR-128-2-5p, hsa-miR-888-3p, hsa-miR-16-5p
